abnormal discrimination learning
Mus musculus, Mouse Genome Informatics, Mammalian Phenotype annotations of single-gene genotypes

anomaly in the ability to exhibit a differential response to different stimuli that is achieved by the reinforcement of the desired response for each particular stimulus

Identifier: MP:0002802
Synonyms: discrimination learning abnormalities
Parent terms: is a abnormal learning/memory/conditioning
Child terms with annotated genes: abnormal olfactory discrimination memory (8); impaired discrimination learning (14)

Genes whose perturbation gives this phenotype (11):
- Spred1 (sprouty protein with EVH-1 domain 1, related sequence): Spred1<tm1Hiin>/Spred1<tm1Hiin> PMID:19118178
- Dlg4 (discs large MAGUK scaffold protein 4): Dlg4<tm1.1Tdoi>/Dlg4<tm1.1Tdoi> PMID:23268962
- Nptx2 (neuronal pentraxin 2): Nptx2<tm1Awj>/Nptx2<tm1Awj> PMID:18057201
- Cacna1b (calcium channel, voltage-dependent, N type, alpha 1B subunit): Cacna1b<tm1Hssh>/Cacna1b<tm1Hssh> PMID:16939638
- Syngap1 (synaptic Ras GTPase activating protein 1 homolog (rat)): Syngap1<tm1Rlh>/Syngap1<+> PMID:23141534
- Cacnb3 (calcium channel, voltage-dependent, beta 3 subunit): Cacnb3<tm1Hssh>/Cacnb3<tm1Hssh> PMID:18339621
- Nf1 (neurofibromin 1): Nf1<tm1Cbr>/Nf1<tm1Cbr> PMID:11279521
- Ubr1 (ubiquitin protein ligase E3 component n-recognin 1): Ubr1<tm1Avar>/Ubr1<tm1Avar> PMID:12882367
- Tnik (TRAF2 and NCK interacting kinase): Tnik<tm1Grnt>/Tnik<tm1Grnt> PMID:23035106
- Rasgrf1 (RAS protein-specific guanine nucleotide-releasing factor 1): Rasgrf1<tm1Sva>/Rasgrf1<tm1Sva> PMID:11640934
- Grid2 (glutamate receptor, ionotropic, delta 2): Grid2<Lc>/Grid2<+> PMID:8402174

Further genes annotated to more specific terms (18):
- Akt3 (Akt serine/threonine kinase 3)
- Arhgap32 (Rho GTPase activating protein 32)
- Camkk2 (calcium/calmodulin-dependent protein kinase kinase 2, beta)
- Grm5 (glutamate receptor, metabotropic 5)
- Hprt1 (hypoxanthine phosphoribosyltransferase 1)
- Itpr3 (inositol 1,4,5-triphosphate receptor 3)
- Kcnab1 (potassium voltage-gated channel, shaker-related subfamily, beta member 1)
- Man2b1 (mannosidase 2, alpha B1)
- Neurl1a (neuralized E3 ubiquitin protein ligase 1A)
- Nrep (neuronal regeneration related protein)
- Oxt (oxytocin)
- Pah (phenylalanine hydroxylase)
- Scn1a (sodium channel, voltage-gated, type I, alpha)
- Shank3 (SH3 and multiple ankyrin repeat domains 3)
- Syn1 (synapsin I)
- Syn3 (synapsin III)
- Syt4 (synaptotagmin IV)
- Tbr1 (T-box brain transcription factor 1)
